ZNF790 (zinc finger protein 790)
Homo sapiens, ChEA3 tissue library, liver

Content: genes co-expressed with the factor in samples of this tissue

Co-expressed genes (300):
HYCC2, RP11-33B1.1, STX17, ZNF470, ZNF566, GNPNAT1, YIPF4, ZNF345, ZNF141, PGGT1B, CDC40, ZNF529, ZNF583, WDR89, MTO1, NUDT7, SLC35A3, SMIM8, ZNF891, DPY19L4, CTD-2026D20.3, SUGT1, ATOSA, NAB1, SYNJ2BP,
MRPL35, NMNAT1, KIF27, ZNF573, CUL5, MTERF1, MRPS31, ZNF254, ZNF383, ZNF546, CACNB2, METTL15, ZRANB1, ZNF19, C12orf60, AKR1C8, NFATC3, RP11-397G17.1, CREB1, ZNF717, TLCD4-RWDD3, OSGEPL1, INO80D, CEPT1, SRD5A2,
POLR1HASP, EPB41L5, FILIP1, ANKRD20A19P, PUS7L, AMD1P4, CCDC200, ZNF829, ZNF780B, TSLP, ZNF277, LRP2BP, ABHD18, LRRC7, MOSMO, SCIMP, ZNF140, CCDC90B, NSUN6, ZNF564, TMEM161B, RP11-146B14.1, CCND2P1, C2orf92, UHRF2P1,
TPRG1, RRN3P1, ZNF493, MMAA, ZNF280D, FOXN3, TTC21B, RNASE4, AASDHPPT, C21orf91, RPSAP6, RXYLT1, LINC01347, PHB1P12, KRT18P31, RP11-252A24.2, DTWD1, SMG1P6, FTCDNL1, RGPD3, BMS1P1, NSUN3, PTEN, FAM184A, ACOT6,
AKR1C5P, EFCAB11, ALG10, DNAI4, POLK, CYP2G1P, CIBAR1, CTB-20D2.1, RP11-1023L17.1, CCDC150, INSL6, COQ7, ZNF569, TMEM260, LAP3, DNM1P51, LRRC74B, CCDC196, SEPTIN7P2, TIRAP, ZNF225, RP11-815J4.6, PDXDC2P, RANBP3L, UBXN8,
RPL23AP57, RP11-551L14.4, ZNF518A, TMEM192, EVI5, RP5-1021I20.4, AC009120.3, SMAD1, NIPAL1, ERI2, ASPA, MPDZ, SENP8, METTL6, GANC, IGSF5, BRWD1, IMPA1, SLC71A3P, MEI4, MPV17L, BMS1P2, RMDN2, PIK3C3, IFT70A,
CRPPA, PLG, CEP164P1, TUBAP4, RP11-903H12.5, ABCA9, OR2C3, GTF2IP7, RP5-875O13.7, LYRM7, RP3-449O17.1, ZNF253, ERCC6L2, AC156455.2, GPR146, NKAPP1, CRADD, ATCAY, RBM48, SYNJ2BP-COX16, NT5C1B, PLGLA, DPYD, PARGP1, SNRK,
RP11-204M4.2, PTPRVP, CYP39A1, PRPF18, HAPSTR1, MRPL46, TANGO6, CC2D2B, CTD-3105H18.18, UBE2Q2P1, MAGI2, NAPEPLD, MORC3, CYP20A1, ERCC8, RP11-381O7.3, KRT18P7, ZNF736, NT5DC1, RP11-111F5.5, PDE11A, C10orf143, SUGT1P3, RPL18P10, ZNF562,
PEX1, USP3, CBR4, COX20, ZNF417, RPL7P52, CASP8AP2, SMIM2, EHBP1, PTGR2, FDPSP3, VDAC1P8, NLRP11, SOX5, ACYP2, PRSS51, RP11-572F4.1, UTS2B, EFCAB3, THAP9, CYLD, AC004381.8, FBXL4, HLA-L, CPT2,
RCL1, AC092798.2, LASP1NB, INTS12, MED4, MRPS31P5, SIAH1, GAN, RPL23AP52, HEATR4, HLA-DPB2, ZFP1, ZBTB44, TIMM23B, IFT70B, SPDYE1, MLYCD, F11, CCDC180, HMGN2P35, ZNF839P1, SVOP, SAA4, SETD9, MIA2,
PUS10, USP6NL, NHLRC2, RP11-231C14.6, RP11-1036E20.7, RP11-100G15.12, ALG10B, ZNF429, CLN5, ZC3H6, GOLGA8M, RP11-50E11.2, RP11-262H14.11, MED28P3, CWC15, ZNF441, RPL23AP34, BMS1P4, PZP2P, ZNF721, SORD2P, NDUFS1, C11orf97, LRTM3, GBP6,
P2RX7, KIAA0040, ZNF605, OR5AK2, CFAP92, AGMO, GUSBP1, C3orf85, AP002884.2, CTC-250P20.2, MGAT2, SEC16B, MED6, NUBPL, CTD-2104P17.1, AKAP6, ART4, PDP2, SLC8A1, GNRHR, DCP1A, TMED6, SLC37A4, RP11-849H4.2, TERB2
